LIDOCAINE HYDROCHLORIDE
Homo sapiens, DGIdb

Targets (10):
- SCN10A (sodium voltage-gated channel alpha subunit 10): blocker; ChEMBL
- SCN3A (sodium voltage-gated channel alpha subunit 3): blocker; ChEMBL
- SCN8A (sodium voltage-gated channel alpha subunit 8): blocker; ChEMBL
- SCN7A (sodium voltage-gated channel alpha subunit 7): blocker; ChEMBL
- SCN9A (sodium voltage-gated channel alpha subunit 9): blocker; ChEMBL
- SCN4A (sodium voltage-gated channel alpha subunit 4): blocker; ChEMBL
- SCN2A (sodium voltage-gated channel alpha subunit 2): blocker; ChEMBL
- SCN11A (sodium voltage-gated channel alpha subunit 11): blocker; ChEMBL
- SCN1A (sodium voltage-gated channel alpha subunit 1): blocker; ChEMBL
- SCN5A (sodium voltage-gated channel alpha subunit 5): blocker; ChEMBL
